POU5F1 (POU class 5 homeobox 1)
Homo sapiens, ChEA3 tissue library, lung

Content: genes co-expressed with the factor in samples of this tissue

Co-expressed genes (300):
PKD1L2, FAM47E, UGT1A1, INO80C, DCDC1, AGXT, USP29, GRAMD4P3, TRPM6, HRG, RP11-307A17.2, RGMA, SPATA6L, CREG2, SH2D3A, GYG2P1, DNM1P51, EYS, MRNIP, INSL6, RP11-74M13.4, ACBD7, CTC-281F24.3, HYAL4, HERC2P5,
FER1L5, HERC2P8, WDR97, TRIM73, CRYBB2P1, C2orf81, DNM1P46, CACNG8, BBS5, ACOT11, MPV17L, TCAF2, CYB5R5, NANOG, LRRTM4, ZNF665, SLC35E3, SYCP1, PCDHA4, WDPCP, RP11-402K9.1, RDH13, FAM221A, C4BPB, HELB,
CCDC125, RNF207, EPPIN, METTL21A, CACNB4, RILPL1, RPS6KA5, GOLGA6L9, HOGA1, C15orf40, SCD5, TCF23, COL28A1, EFCAB3, DPY19L2P2, OR4A14P, EPB41L4A, GLIPR1L2, RP11-308D16.2, GSG1, ZNF519, EFCAB6, SLC27A1, KIF6, ZNF396,
C4orf36, HAMP, TBC1D32, RP11-192H23.4, MYORG, KLHL33, GABRP, TOGARAM2, TCTN1, CCDC30, CYSLTR1, AC110926.4, RASEF, NIBAN3, MS4A4E, WTIP, ZNF793, MTARC1, MROH7, TMEM212, RP5-1000K24.2, ZKSCAN3, FTO, CFAP92, NIM1K,
CFAP69, ZNF788P, RP11-47I22.4, CFAP107, AGBL4, HTN1, CA5A, SLCO1A2, SLC14A2, XKR9, OR7E94P, L2HGDH, CECR7, ACSM2A, RP11-566K19.12, RP11-526A4.1, KPNA5, ZNF670-ZNF695, NME7, STRC, FAM153B, LDHAL6CP, KCNB1, AC008072.1, CFAP54,
PDE6A, TMEM45A, SFXN2, CAPS2, POTEC, OPHN1, FABP2, MCF2L2, RP11-153M7.3, MGAT4C, ZNF99, STK33, FAM241A, CNKSR3, SULT1B1, RP11-203I2.2, GTF2IP13, GNRHR2, RP11-10O17.1, GALR1, RAD51D, LINC02898, A1BG, ASB3, SLC38A9,
CHP2, SPINK9, MORC4, ABHD12B, PGM5P2, FSIP2, TMEM182, IYD, SYNPO2L, CES3, BCO2, KIR3DX1, CCDC122, HERC2P4, TBC1D8B, UTS2B, FAM227A, GADL1, RDH16, CYP3A5, ZNF8, TEX9, PARP15, AC004813.1, PACRGL,
ORC4, CLN3, HTN3, AL023806.1, NXNL2, ADAMTSL3, YAF2, CHRM5, MTRFR, UNC80, BLOC1S6, SCART1, PRR19, FRK, ZC3H11D, FAM228B, ODF2L, SLC25A16, ZSCAN30, C2CD3, CYB561A3, SKINT1L, FAM27E3, KIAA1328, ATP9B,
ZNF493, KCNK6, DUX4L26, KIAA2012, ZNF431, RP1L1, ANKRD20A3P, LRRC57, MYLK3, MIPOL1, ATP10B, SULT1C5P, CHRNA7, CT476828.20, MLANA, PLIN5, SCN10A, FOXD4L5, AP002962.1, MYO15A, SACK1F, REDIC1, CHST12, AC073333.1, NOS1,
DYNAP, ZNF556, ZNF674, SCHIP1, HCN1, TMEM239, TBC1D29P, ZNF471, CYP1A2, HEMK1, SRGAP3, RP1-76C18.1, NEDD4, XKR4, MED9, GK5, AC008565.1, SHC4, CCDC169, DNAJC28, GRAMD4P7, REXO1L1P, CCDC148, OR11A1, SPTLC3,
RP11-536C10.3, GRM7, KATNAL2, CFAP97D1, TPTEP1, GSTM2, KHDC1, TCP10L3, ALDH1L1, TECRL, CYB5R4, CT476828.21, CT476828.5, AC025335.1, CLEC18A, TTC34, CSPG4P12, PATE4, RP11-454F8.2, NPFFR1, AKR1B15, HHLA1, ALG11, ADH4, SHISA9,
TTC7B, C8orf34, NOPCHAP1, CATSPERG, TTC6, RP11-231P20.2, ANKRD20A8P, SLC2A11, IGFL4, TMC2, SERPINA10, ZNF429, SEPTIN14, PRSS40A, SV2C, MAB21L3, SLC22A25, AC092933.4, FRRS1L, RP11-9J18.1, DMBT1L1, ERVW-1, GRIN2B, HTRA4, ZNF506
